Organism: Homo sapiens
Source: Harmonizome dataset Roadmap Epigenomics Histone Modification Site Profiles (part 2 of 2)
Set type: histone modification site profile
Association: gene-histone modification site profile associations by modification of histone near gene in cell or tissue
Measurement: histone DNA-binding by ChIP-seq

Genes, continued:
ANTXR1, MIR4309, MIR3613, CIP2A, ODAD3, COXFA4, DOLK, ST8SIA3, LYSMD2, PTDSS1, XPO4, CLGN, KIFAP3, MIEF1, STK33, MALAT1, EEF1A1, ZNF460, DNAAF9, DOCK9, TMEM238, DPY30, MIR433, SUPT16H, BTN1A1,
WWC1, SOX11, AGL, LPAR5, MIF4GD, TASOR, MCF2L-AS1, FAHD1, ARL15, MIR1539, WASF3, DIS3, FOXI1, ZNF71, RCAN3AS, AGPAT5, SMYD4, KLHL2, BFAR, MGAT1, HSP90AA1, ABI2, ATG4C, SYBU, TPD52,
TRPM6, PEX11B, HECTD1, MIR1226, SLFN11, DCAF8, ANKRD13A, BRCA2, KCNQ5, DAB2, MYH7B, FAM47E-STBD1, RBP4, DUSP18, ZNF816-ZNF321P, CDC27, CHUK, SELENOI, PPM1K, DENND11, NUDT6, RAB12, ESRP1, SHROOM4, ECE2,
LRRC18, CTDSPL2, MGC72080, TMEM62, DDX6, SCAF1, TSG101, CENPE, ZNF148, FOS, DAZAP2, GK, ICE1, GNPAT, TBC1D16, LGR6, PIGZ, FBXO3, FAM114A2, ZDHHC3, TOMM5, CFAP92, PROM1, NID2, MRPS35,
GNS, LOC100506023, CDC25C, AP3S1, PSEN2, DSC3, BASP1-AS1, ADAM19, ZNF449, COQ10B, UTP4, PDRG1, CCDC87, TRPC5, PTGR1, IFT88, NOL7, NEFL, TREML2, MKI67, ZNF14, ACAT2, RAD23B, SELENOV, LOC284023,
RMP64, SNORA52, ZNF765, CSNK2A2, LENG9, PITX3, ZNF687, GPD1, PSTK, COL1A2, ZNF781, NT5C3A, TECPR2, DENND2B, BMAL1, SPTSSA, FNDC3A, TRHDE, SYT5, AGAP1, CUL5, DYNLT5, RNF212, MTRES1, KIAA1191,
HIPK3, BRWD1, SH3GLB2, DNAJC27, SLC35D3, ZNF426, PDE7A, LDHC, KCTD7, REV1, CCDC122, ZMYND12, MMD, UBE2Q2P1, ZNF546, SVEP1, TFCP2, PHAX, ZNF579, TEX30, PSMC5, HSPA4, HAGH, DRD1, FLT4,
FAM76A, CASP9, THEM6, CEP97, MIR34C, NAIF1, SNUPN, C2CD3, TSHR, TNFRSF11A, KLHL23, PRKCI, BTF3L4, RUFY2, BECN1, DDIT4L, RPRD2, MIR1181, ZC3H15, CENPV, HERPUD2, EFHC1, ZBED5, KIF24, ARFIP1,
NIF3L1, LOC643770, GPC4, PPFIBP1, ERICH5, C11orf96, GPD1L, SNORD75, SLIRP, GRWD1, RBKS, CHRNA2, SLC16A12, BCLAF1, SLC35F5, HMGA2, ACAD9, STX11, SPG7, ANAPC1, SUMO3, SERPINE1, GTF2H3, MAK, ZNF441,
CCSER1, HNRNPR, JKAMP, DUSP9, ATP5PO, CCDC191, GPX1, SNAPC3, RHBDD2, CNMD, TCTN2, EPHA5, FAM43B, GOLT1B, ACVR2A, DNAAF1, DUSP6, HERC1, PIP4P2, ST8SIA1, GOLGA2P5, GRINA, IRAK1BP1, VPS53, COMMD2,
RB1CC1, SNRNP200, FGF1, MIR130B, CHST6, RBM4B, DGKG, SNHG29, STAT3, TLE1, PLSCR1, ODF2L, CCNE2, ZZZ3, ACSL3, ZNF283, WDR45, GAST, IGF2BP1, NUSAP1, GLRA1, RASAL2, SMG7-AS1, FAM13C, PCP4L1,
MAF, PSMD10, PLPPR5, PDK3, ALDH1A3, CENPBD1P, ZFC3H1, OSBPL9, MORN2, DBX2, EXO5, ZNF165, RSL24D1, ITM2B, GMEB1, RBPMS, SNRPA, EIF5A2, RPL24, CCNDBP1, PRDM2, NUDT16, STAG1, PRRX1, HTR7,
RNFT1, GALNT5, NKRF, RAB19, ZFAND6, RFX8, ZIC3, BRCC3, ATF6B, HSPB2-C11orf52, ALKBH1, H3C11, MTCP1, FBXL20, NTAQ1, NDFIP1, C7orf25, TEX14, SLC25A21, RBM5, DENND1A, POLDIP3, GFRA3, CCDC170, TMCO1,
CEP89, UVRAG, CPQ, DSTYK, ZFP14, DNAJC8, ZDHHC14, LOC100288974, ERICH6, ZNF483, MTR, DPAGT1, ENTPD3-AS1, ARFGEF1, GALNT2, RETREG3, SLC38A5, HYCC2, NFYC, SLC25A36, MEGF10, HIGD2B, CRTC3, L2HGDH, ATP5F1C,
CILP, MCM2, DECR1, ANKK1, AP3B1, FSD1, EPC1, LINC00339, RANBP6, TBC1D23, URB1-DT, PKIB, BICDL1, POLR2C, DCBLD1, SUPT7L, KCNIP4, CEP126, NMBR, WDR4, ADARB2-AS1, IBTK, ST13, ANXA5, TPM1,
ANKFY1, ATG12, HMGXB3, RIPPLY3, STXBP1, ZNF782, CCDC186, NIPSNAP2, FUCA1, KDM1B, FBXL4, DYRK3, RALA, UBAP2L, CDV3, EPHA10, GTF2I, MARCKS, RBM24, PRKAR2B, DBR1, KDM7A, LHCGR, INPP4B, DHRS3,
GALP, KLHL12, DNAAF4-CCPG1, GDPD1, EXOC2, PAG1, SERINC5, VPS35L, FRYL, RHBDD3, EREG, NOL6, TMCO4, HTR2C, CASC2, RMC1, MIR4754, WDR5B, FSTL5, GLYCTK, ANAPC16, CREBL2, USP21, CYP4F3, ATP11B,
BMAL2, COG7, RTL8A, M6PR, NTF3, WDSUB1, MSL2, NEIL2, DMRTA2, NBAS, FAM78B, LPXN, NALCN, LAMA2, EMC7, MRPS6, ADGRA3, TMEM215, RBM42, TMEM14C, PPIB, H2BC21, TXLNG, DPY19L2, PGD,
RPS6, SRCAP, SLC5A3, CACNG1, ELOVL7, TMEM158, ABCA4, YBX1, DR1, VPS8, NMRAL1, RIOK1, SIK2, SNX3, USP48, CDK8, ULK4, LY75, FUBP3, REV3L, HIGD1A, SLITRK2, OPHN1, PPP4R2, GTF2A1,
SEC61G, LOC200726, CRIM1, TRMT1L, BTG1, ZDHHC23, UBE2W, SCML1, MRPS17, B9D2, DDX42, METTL6, ARHGAP5, SEC11A, ZNF530, PDXDC1, BHMT, TMEM267, MFAP3, GALK2, RHBDL3, ZCCHC8, ZNF843, METTL25, ARMC9,
ADAMTS8, DPP7, MCM10, TYK2, NAA30, GREP1, SHLD2, RAP1A, CFAP58, CLCN3, NFS1, KCNG3, SLC4A3, SFR1, RIT1, FAM156A, DPP6, OR2W5, SCYL2, MIR3663, CYP27A1, C14orf119, FAM13B, ZNF592, NDUFC2-KCTD14,
EDEM2, H2BC3, PSTPIP2, RAB11FIP2, ZGLP1, RAP1GAP2, CCNC, CFAP210, LIMA1, TTC23L, ESX1, DKK1, SELENOS, SKIC8, TDRD6, SLC24A3, SLC25A35, ADRA1A, HMMR, FLVCR1, POLR1H, SERTAD3, CYP24A1, OSTM1, SERAC1,
HCFC2, MIF, MCRS1, DLGAP1, HNRNPUL2-BSCL2, PRKACB, NDUFAF6, EGFEM1P, ANKRD44, SEPTIN2, QTMAN, MARK1, GOLGB1, OPCML, GRAMD1B, SCAF4, STK11IP, LXN, CPSF2, YWHAQ, TEKT3, XPNPEP3, CCDC83, RIMS4, SERP2,
TSPAN9, BRINP2, GPAT4, SYNE3, CSKMT, RAD18, DNER, FAM111B, HES7, HSPA5, MIR3193, PAK5, H2BC11, DCTN5, RPRD1A, MFSD8, SLC43A1, SGPP2, GNRHR2, GMIP, MYLIP, PHOSPHO2, WDR17, C11orf71, FLT3,
BSN-DT, THADA, DNAJC11, LRP12, UBE2A, RPS15A, LGR5, SDHD, ZNF396, CFAP20, SFT2D2, SUGCT, SZRD1, HNRNPUL2, MINDY2, RAB11FIP1, GAREM1, INSYN2A, KTI12, CYB5R5, ODR4, CZIB, ZNF571, CARTPT, BEND3,
ALOX12, CCDC18, DRG1, ATG4A, EEF1B2, LOC646862, THAP2, NDUFB3, ATG13, NRN1, ATAD1, POPDC1, CARNMT1, ERN1, VAPA, CDX4, ADGRG5, DEPDC1B, LRFN2, CDCA7L, DEPTOR, PLEKHM3, PRKCQ, TCP1, PRPSAP2,
MIR3936HG, ZC2HC1C, MME, SMAD7, HYPK, SCGB1B2P, PIGN, BTF3, GSTK1, CACYBP, STMP1, HEY1, MIR3131, TMED5, DNAAF3, PGAP1, SEMA6A, LRP11, TMEM213, IL1RAP, ZBTB4, PIGY, CCDC77, FBXO17, HNRNPDL,
GPR137C, PEAR1, NEK4, ZNF561, RPP30, PDPN, NAA40, TMEM38B, ANTXR2, RAD21L1, PARPBP, FSAF1, TTC32, EIF3I, SOX2, STX16-NPEPL1, LTV1, CACNA1C, HERC4, TCTN3, MORF4L1, PPP3CC, PPM1B, GCDH, MSANTD2,
ING2, SLC46A1, RSRP1, CRLF3, GPR155, SPNS1, HNRNPM, BNIP3L, IGFBP7, FGD6, NARS2, ARHGAP6, HNRNPA0, MTNR1B, PREPL, FAM222B, BATF3, HSDL1, TLX2, NVL, MINDY3, TATDN3, LINC01550, TMEM9B, MTNAP1,
LAPTM4B, B3GALNT1, GPX4, RNF25, CDC50A, ATRAID, CUTC, ITGB8, TMEM26, WDR33, COBL, ZNF837, ZDHHC17, IMP3, MACROD2, STARD9, SRGAP1, DTX3, TM9SF3, CENPS, KIAA0040, XPO7, MBOAT7, QTRT2, ACTN2,
CCDC86, TLR5, MAPK14, PTPRVP, CDC37, FBXO33, GPRC5A, YPEL2, MIR770, ANKRD37, RFXAP, NKAIN3, KIAA1143, RNGTT, SLC36A4, ZNF141, SKAP2, TM2D3, TTC39B, MFNG, SNX9, UTP18, ID4, NKIRAS2, TSSK6,
CIART, DACH2, SMARCAL1, EMP2, DLL4, DEDD, ANAPC11, PDLIM4, DNAJA3, TXN2, BRK1, LIN54, BAD, ATP9A, TMEM234, GNL2, ATP6V0A4, PIGO, COL4A4, SP2, TMEM64, NDUFC2, NPY5R, ETV3, C19orf44,
RNF114, CPEB3, CHMP3, RAN, ALDH6A1, SETD3, ZNF821, EARS2, SARNP, TIGD6, UCHL3, TOB2, INTS7, LDLRAP1, PCLO, TCEANC2, HES6, CIDECP1, TTC7A, OSCP1, ENPP5, CFAP410, MEAF6, CDH22, LDAF1,
TRUB2, LAMA4, LOC100287036, ARAF, RPS6KA5, RHOT1, CFAP418, FRMPD4, FEM1B, RPL22L1, PLCB1, PLEKHA1, SRSF1, C1GALT1, KCNJ11, LOC100131655, LCOR, TSLIG3A, OLA1, GUCD1, ATP2A2, TAF15, DRD5, SRSF5, C9orf85,
SLC16A6, ARL14EP, RHOB, SMG6, CSTF1, NAE1, TPGS2, RGMA, ME1, SNORD115-7, RHEBL1, COG6, PRDX5, MIR1908, LOC100335030, BTBD10, INTS6L, SH2D4A, SLC2A13, RAB30, DCTD, ATRN, MED4, THOC1, SAP30,
SNORD26, CYB5A, NCOA2, IFT70B, IGFBP4, SGMS2, GPR19, TCTA, MGLL, GEMIN5, SLC16A13, GNB1L, TOMM22, DMAC2L, SV2B, APPL1, C15orf32, DHRS7C, AKAP11, VTI1B, DNAJB9, STARD5, MIR135B, APBB2, GPN3,
STK39, GTPBP4, SLC2A4, LDLR, SNORD25, PDCD6, SDCBP, ZNF420, LOC100505715, EAF1, MSRB3, ACVR1C, TMEM41A, PLA2G12A, PDCD10, HAS2, SERHL, LINC02716, LINC02913, APTX, GCH1, TAMM41, ADO, TMEM167B, BEX3,
NKX3-1, RNU12, PLPBP, CPNE8, CACNA2D1, CDH11, ZMYM2, AP1S2, BBIP1, GAN, FSTL1, TRIM23, ATOH1, ZNF133, NUP155, POC1A, DAGLB, CFAP73, MED11, DNM2, XKR9, CDCA5, VPS26B, PPP1CC, NUMB,
MPHOSPH8, CLDN19, PIP5K1B, PPP1R3C, BCL9, ZNF461, ABCB4, SERBP1, NCAPG, AFG1L, TROAP, TMEM161B, MEOX2, MTX2, YWHAH-AS1, DROSHA, RIC3, AGBL3, FEZF1, ACSF2, ADAMTS16, RPL27, CAMK2N2, TWIST2, YIPF5,
OSMR, SMAP2, PDIA5, TMED1, OS9, LHFPL6, DHPS, CACNB4, DNM3, TMEM196, LAMC1, ZSWIM5, NPM2, SREK1, CMPK1, RPRD1B, DNAJC3, ARMC8, STX12, HAUS2, AZI2, ATG101, ABHD6, JOSD1, LRRC59,
LYPD6, HNRNPA1P10, KCNH1, TRIM59, USP33, CLCN2, LRRC58, NCS1, HPSE, SPAG1, COL4A3, ZNF600, SMC1A, RNF103, GALNT3, DHCR7, CHMP1B, CLASP1, SST, FOXD2, CD58, RGS10, DLEU7, RBM33, SPEF2,
TMEM184C, LNP1, KDM5A, NUP210, PHOSPHO2-KLHL23, AP5S1, CCDC28B, MLH1, MLLT1, CREB1, DIPK1A, CH25H, FAF1, CLEC2L, SNAPIN, C5orf22, WRNIP1, RAB39A, COX5B, MEX3B, ARMC7, BANF2, SPAG5-AS1, SYNJ1, SERPINE2,
NDUFAF5, STRIP1, CYP51A1, TCAF1, AFTPH, INPP5F, RAB27B, MIEF2, URB1, PSMA2, TMEM39A, PKMYT1, CCL2, MOAP1, RAD1, SFTA3, UNC13B, GLRA4, MRPS21, TRIM67, SLC25A13, CXCL5, RLN3, PLRG1, GOT1,
STXBP5L, ZNF346, ZNF343, SAP18, SYNPR, ACSL4, EIF2D, LOC100289361, FGF11, ADCK1, LRRC8C-DT, MTHFSD, BAG5, GMPR, ARPC5, NHLRC1, EIF3B, FGF12, LOC401052, PDXK, PIP4K2B, GUSBP5, SCN9A, HOXC5, STMN3,
LRRK1, WDR7, ARID4B, CNFN, CDH6, B3GNT1, CXCL12, UBE2D1, AP1G1, FBXL12, PRDX6, TRIM25, PLGRKT, SUMF1, MBOAT1, FNBP1, HDAC9, RPL15, OLFML2B, NOC2L, SLC9A2, ADAMTSL1, RGL1, CFAP300, PNLIPRP2,
CYB561A3, TPR, UBN2, TOPBP1, RBX1, ASNS, LRRC57, MTX3, MTA3, PSME3IP1, UST, DOK5, NCBP1, HMGCLL1, PKNOX1, CLIC6, MEDAG, NFATC3, MIS12, FARS2, CHPT1, PSMD13, SPDYA, TMED4, UPF2,
SYTL2, PBDC1, GTF2B, SLCO3A1, INTS13, PRMT9, AKR1E2, FUT2, MBLAC2, VTI1A, WIF1, MIR3917, BTN2A1, CMTM7, ERRFI1, RNH1, RAB31, RBL2, POLR3C, CAVIN3, PCOLCE2, VPS39, MMP28, MAP6, KPNB1,
KIF21A, TRMT61B, BTN2A3P, RPL23, AMOTL1, DMC1, TOP6BL, DYNC1LI1, NTPCR, PIK3R3, RPL14, UAP1, ENSA, THRAP3, TTI1, GAR1, CDCA2, CPNE3, MBD6, ERO1A, PRKAA1, AKAP10, TMEM87A, RSPH1, ARPIN,
MCOLN1, MAFG, GALNT4, DCAF16, NUP58, FIRRM, USP2, TARS2, GNG12, NAPEPLD, LIPT1, CCDC63, TANC1, RNF20, CHIC2, ZNF563, S100A3, CYFIP1, ZBTB40, HAUS5, HNRNPA1L2, PRPF40A, ZKSCAN8, ZIK1, PSME1,
CHRDL1, CMC4, PARVG, NOP2, CAPRIN2, SLC22A11, CCDC169-SOHLH2, OLFM3, MRAP2, LINC00596, NPHP1, TPRG1L, EVC2, DRC1, DMRTC2, TDRKH, SLC26A6, UGT1A5, MTMR10, ATAD5, TTC33, TNNI3, AGBL5, FANCD2, NDNF,
DNAH10, LOXL2, PANK3, RNF146, MAP7D2, RRAGC, NAP1L5, ATG10, ARHGAP17, TSC1, DUSP1, BLVRB, EXD1, ZFP37, PLCXD1, CPEB4, GSG1L, STRADB, CHSY3, RSPRY1, CWC25, OTP, EIF3D, RTCA, PITPNB,
TMEFF2, STN1, FITM2, PGM3, PAWR, RNF6, TNFRSF10A, NR1D2, CMC2, TMED8, ASB18, PPM1L, GABRB3, ATP7B, EFCAB6, LTAP1, PPP2R1A, EED, SNORD101, GPR157, LAP3, PTPN14, CEP57, AMACR, WDR83,
KLHL32, CMTR2, PPIL3, SUPT6H, SLC35A5, TRAK2, DENND4A, CCDC163, H2BC26, JCAD, NAMPT, CSRNP2, FAM120B, DRAM1, THBS3, MCCC2, TDP1, GPR27, CLDN1, PEX3, TRIP12, KIF5B, SND1, PKN2, NEFH,
HSPH1, ZC3H7A, PDE6D, SLC47A1, RAB11FIP5, ARHGAP18, DTNB, SLC46A3, UBE2QL1, FAIM, ATP6AP2, MKNK1, MBD5, NIPSNAP3B, ARHGAP29, SLC39A11, CLUHP3, GIT2, FAM110C, PEX6, RAB27A, RELCH, SLC44A3, PRPH, GPX7,
WBP1, EIF4G3, ZNF542P, TRPC4AP, C10orf67, STX6, FSTL4, ACP6, ZNF616, CRACR2A, MED26, SNORD83B, HPS6, PINK1, APOB, KCNA4, KRT85, SS18L2, RHOA, CASD1, NCOA3, MIR2682, HNRNPA1, TMEM138, FDX2,
SNAI2, GOLGA1, FOXN3, L3HYPDH, EEA1, CES2, SNCAIP, RPS26, STRN3, CAMLG, MXRA5, SCNN1B, XBP1, STK38L, ZNF777, SMIM14, SEC62, PLEKHH3, EVA1C, EXOC6B, PPARG, RAB5A, HSPB2, GLT8D1, ZNRF3,
MIR600, ZNF865, SCARB2, WDR44, ISM2, ASXL2, NBEA, ELK1, PIGF, CDCP1, TSPAN5, ABT1, FAAH, ERLIN1, TMEM242, RSBN1L, SLC67A2, MELTF, EXOC8, TXNDC11, SCN3B, RPS13, MLLT3, VOPP1, SORT1,
OSER1, ARHGEF18, DOP1A, TAF5, CMTM2, F13A1, FZD10, SEPTIN7, TMOD2, DHX8, IL27, EYA3, ARFGEF3, NMUR1, ZNF790, CFTR, ARL5B, CDC26, RAI14, ADCY9, PTBP2, PDZRN4, CLVS1, KBTBD2, FAM234B,
MEF2B, FASTKD4, PPIA, DUSP10, C3orf80, DNAJC18, PIKFYVE, TP53, KCNB1, ABHD18, OPA1, MTHFD1, REEP5, VCPIP1, MYO5A, NSL1, CLDN11, RGS2, XTBD1, CEP290, ZNF75A, LOC644554, ZNF573, CCNG2, PSMD7,
MIR4470, SSR3, ASCL1, NOP14, HDGFL2, MAP3K1, COL14A1, DDX5, ASPH, TRIM52, CCDC121, DOK1, ALG1, EPB41L4A-AS1, SETD9, DAD1, SPATA13, RASL11B, TMEM216, E2F7, DCTN4, CAMSAP1, NAT9, ERMP1, PIF1,
IL16, CNTLN, FAM89A, RASGEF1B, DISP1, B3GAT2, SEMA5A, TRIM44, CYLD, SLC68A1, REST, PDE1C, CSTF3, LAMTOR5, GINS4, MARCHF5, ANKRD50, MIR3911, SETMAR, SNTG2, ZIC2, SCAMP4, GINS3, STRBP, DHX57,
SH3PXD2A, IL6, PXT1, SHCBP1, CARS2, UFD1, LTA4H, RAB11A, SYN3, HOXC13, ELAPOR1, MATCAP2, RPL35A, TTC4, TRIM14, IL23A, LACTB2, SNX6, GABRE, MAPK1IP1L, ACAD11, NAT10, GNPNAT1, KRIT1, ACIN1,
TXNRD3, FBN2, YIF1B, ARPIN-AP3S2, SLC30A10, SLC4A4, MIR4667, FAM184B, CFAP91, MAN1A2, BIK, HSPA9, STAT4, ZNF488, FABP5, RNF207, WSB2, SLC3A2, CPED1, TINAGL1, MRPS5, FGFR1OP2, MAP4K5, KAT7, PPFIA1,
LOC286189, VPS37B, KIAA0825, PTRHD1, RNF182, AGBL4, STAMBPL1, KIF18B, RAB3GAP2, POLR3G, TTLL2, QRICH1, SGMS1, TMEM60, RBSN, SERINC1, ERMARD, HSBP1, HHATL, NDUFAF8, GTF2E2, TCF12, ZNF442, GSTO1, AADAT,
ZNF224, DNAAF19, PMPCB, ITGA8, ELMOD1, PPCDC, LARGE1, MVP, ERCC6, FLJ36000, TLCD1, DMXL2, TNFRSF10C, ACBD5, TMTC3, FN3K, MANBA, B4GALT1, KDSR, MKS1, GSS, RFX5, EIF2AK2, NT5C2, DEPDC7,
ANXA7, ZNF398, WDR82, SPRTN, UBE2F, HINFP, ZKSCAN4, RSL1D1, PRKAB2, CCDC85A, ZNF425, CEMIP2, C1orf122, PPP2CA, FADS3, ZNF830, FBXW4, ZNF862, ESR2, TMEM167A, NAA50, TIGD4, CLINT1, TGFBRAP1, SDHAP3,
NDC80, MNAT1, VPS37A, SNORD38A, PKD2L1, SKP1, NIPAL1, ZNF614, SNTB1, AP1B1P1, H3C6, FAM168A, CLTB, PTCH2, P3H1, KCTD3, ATP5MK, CKM, TNFRSF10A-DT, PHYHIPL, FAM20A, ABCA17P, RGS5, PRPF38B, TRAP1,
TIPIN, MOCS2, METTL1, VXN, RARS1, TTC5, TMEM86B, VAMP1, LINC00526, AKR1B1, AOPEP, DFFB, DNAH7, RWDD2A, FOXO4, CFAP221, SLC17A5, PDZD8, CRACDL, MADCAM1, DHX40, TDP2, GNA13, SPATA32, RCOR3,
NUDT7, ADCY2, TIGAR, LUZP2, AGK, SLC1A1, SLC44A1, UTP3, TMEM135, NDE1, STRN, SBSPON, NUP188, HNRNPH3, NUAK1, KLHDC10, XXYLT1, OXNAD1, UBE2C, TSPAN2, ATAD2B, ELOA, VRK2, DENND2C, YJU2B,
CNTFR, GM2A, TFIP11, BCL11B, ZNF512, SNORD56, PDGFC, TNFRSF11B, LRRC73, COL25A1, PTPN23, TPST1, ZNF140, SNORD115-21, SLC31A1, PTCD2, STOM, ROPN1L, NRDC, POLA2, SETD5, NME9, ARL6IP6, ZNF260, RAPH1,
RBM39, SNX24, PRR18, DDX55, NPNT, GJA3, DEGS1, PPP1R21, SAMD12, PCF11, ITGAV, PDCL3, NBR1, YWHAE, MIR152, PRPSAP1, NUDT16L2P, SAR1A, SMURF1, CBX3P2, PEX1, CALU, CTDSPL, INTS10, ANO10,
SNAPC5, ZC3HAV1L, OTX2, DOCK1, AMOTL2, CEMIP, SAYSD1, DNAJC10, DUSP12, NME1, ATG5, CTC1, MIR4665, SLC38A12, S100A14, FBXW2, APBA2, RELN, GDI2, PIGM, FRMD4B, ENTREP3, SHISAL2A, FXR2, SSH2,
DNAJC28, BICC1, ERCC6L2, SMOC2, KLHL20, NCSTN, ANKRA2, CDKL2, MIR2110, CIPC, MEN1, CORT, MYLK-AS1, DPH1, AQP11, CCT5, ABCA3, TTF1, ZNF548, ZNF780B, NT5C3B, OSBPL7, SPART-AS1, MAX, ZNF473CR,
DENR, LRRC3B, MEF2D, FASTKD2, MIR4526, MRPL13, ITLN2, SOCS4, SHANK1, MDH1B, RGS7, SELENOF, SLC46A2, TBC1D7, MICAL3, DENND5B, ITGB3BP, PDGFD, DPM1, PALD1, NUF2, PPP1R13L, PLXDC2, FOXO1, PGF,
TK2, BAG4, HTR7P1, ENY2, SLC2A12, HLTF, CDK13, THAP5, EXOSC7, XRCC4, PPP6C, PCDH9, CTNNBIP1, ZHX1-C8orf76, MOCS3, PRR13, PRKRIP1, SETD7, AGO4, ITPRIPL2, CCNA1, POP4, ALDH1B1, CAMKMT, PLPPR4,
SMU1, DYNLRB1, TGDS, ARHGAP1, CNNM4, GPR135, BBS4, PRPS2, EMC2, TOX4, GTF3C1, TCERG1, COPS4, MTARC2, H2BC5, LOC148413, GPR12, ZEB1-AS1, GOLGA5, CDK7, CEACAM5, ERVMER34-1, OTULIN, TM9SF2, DMRT1,
AASDHPPT, KANK3, GNAQ, ZNF487, HBS1L, RNF139, MMRN2, EIF4ENIF1, C15orf61, RAD50, RGS17, C2CD5, TYW5, NAB1, DDX11L2, CHL1, MARF1, ZNF83, PLD1, NKG7, HS6ST3, SUFU, VPS25, SLC25A12, TECPR1,
DCTN1, COL6A4P1, DNAJC27-AS1, SOWAHC, TMEM33, RNF19A, GDF15, ELP3, KCNMB4, SLC25A5-AS1, EMC4, CETN3, VWCE, RAB1A, SLC35E3, CBX3, LRRC36, LIPG, LDLRAD3, MIR3155B, GFM2, ABCG2, NHLRC3, DERL1, ZNF669,
DTYMK, CHCHD3, LY6S-AS1, WDFY2, U2SURP, LRRC8D, CYCS, ACADSB, MED20, USP4, SERTAD1, COX7A2, ARHGAP10, CCDC34, KCNA2, H2AC15, NUP210L, PPIG, EEF1AKMT2, GPR161, WIPF2, ZSCAN21, WAPL, IFI6, PCDH10,
METTL23, ARIH1, EIF4H, CHRD, TBC1D9, C15orf40, S100PBP, PRKCH, LINC00324, SNORD115-15, PABPN1L, PPP1R7, CADM4, GART, COPB1, PUDP, LDHB, PDCD11, GPR63, NASP, PSPH, MCUB, PLAUR, CAP1, TLCD5,
ZNF485, SUPV3L1, MIR3925, RBPMS2, LMTK1, RNF144B, DRAM2, CLSPN, DOCK10, RAPGEF5, GDAP1L1, OIP5-AS1, ANKHD1, RASGRP1, TRIO, ATXN1L, LONRF1, GPR68

Gene set: H3K23me2_H9
